Organism: Candida albicans SC5314
Source: Gene Ontology annotations
Aspect: biological process
Evidence codes: IBA biological aspect of ancestor; IEA electronic annotation; IGI genetic interaction

Genes annotated directly (4):
- CAALFM_C204380CA (tetrahydrofolate synthase): acts upstream of or within, IEA
- CAALFM_C102020WA (5-formyltetrahydrofolate cyclo-ligase): involved in, IBA
- CAALFM_C701280CA (dihydrofolate synthase): acts upstream of or within, IGI with SGD:S000004719 PMID:20949076 | involved in, IBA
- FOL1 (trifunctional dihydropteroate synthetase/dihydrohydroxymethylpterin pyrophosphokinase/dihydroneopterin aldolase): acts upstream of or within, IEA

Further genes annotated to more specific terms (8):
- CAALFM_C210460CA (methylenetetrahydrofolate reductase (NAD(P)H))
- CAALFM_C504720CA (GTP cyclohydrolase I)
- DFR1 (dihydrofolate reductase)
- MET13 (methylenetetrahydrofolate reductase (NAD(P)H))
- MIS11 (trifunctional formate-tetrahydrofolate ligase/methenyltetrahydrofolate cyclohydrolase/methylenetetrahydrofolate dehydrogenase)
- MIS12 (Mis12p)
- SHM1 (glycine hydroxymethyltransferase)
- SHM2 (glycine hydroxymethyltransferase)

GO term: folic acid-containing compound biosynthetic process
The chemical reactions and pathways resulting in the formation of folic acid and its derivatives.
Identifier: GO:0009396
Synonyms: folate and derivative biosynthesis; folate and derivative biosynthetic process; folate-containing compound biosynthesis; folate-containing compound biosynthetic process; folic acid and derivative biosynthesis; folic acid and derivative biosynthetic process
Parent terms: is a folic acid-containing compound metabolic process; is a modified amino acid biosynthetic process; is a pteridine-containing compound biosynthetic process
Child terms with annotated genes: tetrahydrofolate biosynthetic process (10); tetrahydrofolylpolyglutamate biosynthetic process (1)
